Signature: Ovarian_Liu04_9genes
Species: Homo sapiens
Database: GeneSigDB
Description: Table 1 Summary of genes down-regulated by HRASV12 or KRASV12 transfection^a The values given represent fold of increases (or decreases  designated as -) in gene expression induced by HRASV12 or KRASV12 transformation as compared with those in immortalized control cells at least 2.5-fold difference in at least 3 of the 6 cell line
Tissue: Ovarian
Study organism: Human
Platform: affy_U133A
Source paper: PMID 14996724, Table1Down1

Genes (9):
- CITED2 (Cbp/p300 interacting transactivator with ED-rich tail 2)
- COL1A2 (collagen type I alpha 2 chain)
- COL3A1 (collagen type III alpha 1 chain)
- IGFBP3 (insulin like growth factor binding protein 3)
- MGARP (mitochondria localized glutamic acid rich protein)
- OXTR (oxytocin receptor)
- PRSS23 (serine protease 23)
- SERPINE2 (serpin family E member 2)
- THBS1 (thrombospondin 1)
